Organism: Homo sapiens
Source: TFLink, small- and large-scale evidence

Targets (1):
- BMP4 (bone morphogenetic protein 4)

Transcription factor: FOXL1 (forkhead box L1)
